# Specific language impairment

Organism: Homo sapiens
Source: Enrichr library Jensen DISEASES
Set type: genes associated with a disease
Resource: http://diseases.jensenlab.org/

Genes (30):
ARHGEF19 ARL14 ARPP21 ATP13A4 ATP2C2 CEBPD CELF3 CMIP CNTNAP2 DCDC2 DNAAF4 DOCK4 ELL FOXP2 GCFC2 GNPTAB GNPTG IMMP2L ITPA KIAA0319 MRPL19 NAGPA NFX1 NFXL1 ROBO1
SEPHS1 TOR3A TRIM67 TWF2 ZNF277
